scc-1 (Sister chromatid cohesion protein 1)
Caenorhabditis elegans, ChIP-Atlas target genes

Method: ChIP-seq peaks within 1 kb of the transcription start site, averaged over public experiments; at most 1,000 genes are listed

Genes ranked by mean peak score (1000):
unc-82, C53C11.4, mog-4, ZK1053.2, ZC262.7, rpl-37A, bop-1, vamp-8, B0511.11, wee-1.3, Y53C12A.6, Y53C12A.11, nhr-163, ZC204.13, rps-23, dpm-3, Y54B9A.1, frm-5.2, prp-19, emb-1, K10D2.5, gex-3, rpa-2, F40E3.3, M162.15,
sti-1, mrpl-15, fbxb-58, tasp-1, rnf-113, K01G5.10, snt-5, mfsd-13.1, imb-1, W01A11.1, pck-2, K08F11.1, rab-18, par-2, kbp-4, dnj-13, F54D5.9, Y41E3.13, rps-16, mut-15, fib-1, mig-5, cct-1, cup-14, ndub-8,
rpl-22, ify-1, lin-46, R186.8, R186.3, set-21, rpl-7A, rps-20, ekl-4, smu-2, Y49F6B.8, col-72, cct-8, Y55F3AR.2, T25D1.3, pabp-2, marc-3, vps-72, C17E4.11, Y73F8A.14, nduf-2.2, rps-28, Y41D4B.4, rnh-2, Y53F4B.7,
T26A8.4, pdtf-1, Y105E8A.14, ahsa-1, C01G10.7, R04F11.5, R04F11.2, zyg-1, sam-4, ddl-1, F59E12.17, dlc-1, pole-3, nasp-2, C50B6.3, rps-15A, polh-1, ndk-1, cert-1, srx-93, cnk-1, oxy-5, rpl-10a, cct-5, atf-7,
Y71F9AL.9, F25F2.1, spcs-3, K12H4.6, K12H4.5, K12H4.3, ins-39, F28H1.5, vps-39, hsp-16.41, hsp-16.2, test-1, eelo-2, rps-24, pph-4.1, Y75B8A.31, F58F12.1, rpn-3, hsp-110, rps-10, sre-40, egl-30, atp-3, F27C1.2, C53H9.4,
M70.1, F53A3.7, R04F11.3, rps-27A, C55C3.8, ppm-1.G, dagl-2, alh-11, T17H7.7, aipl-1, rpl-6, tmem-39, pdr-1, mdt-29, cyk-4, T07A9.14, rpn-9, T06D8.9, T14B4.9, T14B4.3, pqn-20, rplp-2.1, etfm-1, set-16, drr-2,
ska-3, rps-12, tre-1, dad-1, rpl-19, hsp-60, Y22D7AL.10, hsp-16.49, hsp-16.11, hsp-16.1, T27A8.7, sec-61.A, rps-18, pqn-59, iff-2, F54C9.14, AH10.2, R07E4.5, R07E4.3, F44E5.4, C26H9A.3, ubc-6, aka-1, nol-10, cec-5,
rpl-15, K11H12.8, K11H12.1, fau-1, rpl-39, C26F1.3, sas-4, F10E9.11, F10E9.10, rps-17, spat-2, mecr-2, thoc-7, pinn-1, dhhc-11, R11A5.6, mek-5, C37A2.8, col-52, unc-23, isp-1, islo-1, pola-1, Y47D3A.1, rfc-4,
eef-1A.1, rpl-36A, nuo-1, C09H10.4, rpl-38, mrps-24, mrpl-1, emc-6, rsp-6, C33H5.13, mtx-1, dnj-12, rps-3, lin-23, sna-3, sna-2, T13F2.6, rps-7, Y39B6A.43, nsun-1, rpl-13A, lias-1, mec-6, glit-1, dnj-14,
gtnt-33, ZC262.4, slc-25A42, rpl-5, col-38, cfim-1, K08D8.6, K08D8.1, txdc-9, popl-1, mrps-17, F16G10.9, nurf-1, nbs-1, phb-2, Y87G2A.18, Y87G2A.1, nstp-10, his-35, ehbp-1, let-630, hcp-6, ZK1248.17, H41C03.3, use-1,
pas-3, chp-1, rpl-14, ufd-2, Y62E10A.3, gpap-1, scpr-1, dnj-11, F38A5.2, exos-8, rpl-11.2, tmed-10, nra-2, lin-53, nhr-8, snx-13, snr-1, wip-1, sec-24.1, larp-1, hsp-90, C47E8.4, C47E8.11, pdi-6, rps-19,
nhr-247, hsr-9, plrg-1, mbf-1, nse-4, cpsf-1, ari-1.4, ubh-4, algn-6, Y67H2A.2, Y67H2A.10, cdc-48.1, C06A1.6, rpb-3, pas-4, rfc-1, pmp-3, icd-2, cls-2, R107.5, ubr-5, F29D10.1, gon-4, cct-7, T10B5.4,
mrpl-45, mrpl-40, attf-3, Y119D3B.12, F54C4.4, Y46E12BL.2, gad-1, erfa-1, hsp-1, clec-196, C18G1.8, eel-1, rps-4, Y43B11AR.3, rbc-2, ndua-8, Y54F10AM.15, ccar-1, pbs-7, F39H11.1, Y41D4A.6, Y41D4A.4, rpl-21, C14B9.10, nbet-1,
Y59E9AL.36, rpl-4, B0041.8, Y53F4B.26, D2005.4, D2005.3, rpl-35, mdh-2, F20H11.4, rbm-39, atg-3, sco-1, C01F1.6, rml-4, smc-5, T02E1.2, Y38E10A.24, Y38E10A.22, czw-1, F20D12.12, ska-1, Y106G6H.16, T04D3.8, R05H5.3, vha-3,
vha-11, Y38F2AL.12, Y51B9A.5, hyls-1, hpo-9, Y25C1A.8, glr-6, rpl-41.2, rpl-41.1, gnrr-1, mrpl-37, lin-38, mcrs-1, atp-1, abcf-2, T27E9.2, patr-1, dna-2, gtbp-1, glt-3, K08F4.3, rps-25, F33H2.8, F33H2.3, sgt-1,
btbd-10, sec-61.G, cct-2, F32D8.7, F32D8.13, B0457.2, bmy-1, F09E5.11, W02D3.4, W02D3.13, ife-3, B0348.10, rae-1, vha-8, C17H12.2, rps-21, mrpl-28, trf-2, chaf-2, Y71G12B.30, rpl-18A, cyc-2.1, Y17G9B.5, hcp-1, top-2,
npp-3, his-37, C50F4.6, rpl-12, ntl-11, lin-54, Y67D2.5, Y67D2.2, Y20F4.8, nos-3, Y53C12B.1, K08F9.4, K08F9.1, mtr-4, catp-6, mesp-1, acdh-13, col-71, Y49F6B.2, Y53F4A.2, vps-32.1, icd-1, C56C10.7, F39E9.14, Y80D4G.2,
usp-3, san-1, rps-6, ZC328.5, zwl-1, pcaf-1, dot-1.1, fbxa-90, efl-1, syf-2, K04G7.1, pqn-70, lig-4, akap-17A, clk-2, C07H6.2, rpl-31, sac-2, rcat-1, vha-12, rps-15, F36A2.9, supr-1, dnj-28, F33H12.1,
rab-7, mrps-7, mex-1, Y57G11C.3, W03C9.5, tba-2, C47B2.2, cox-6B, nduc-2, Y71H2AM.20, wapl-1, htz-1, tra-3, dld-1, nspg-9, W09C5.12, seip-1, Y53F4B.9, Y53F4B.11, F29A7.6, F29A7.3, bag-1, rpl-28, mrpl-49, col-2,
urm-1, taf-11.3, swp-1, rpl-23, dnsn-1, C24H12.4, mcm-2, fipr-17, Y48A6B.3, pid-5, coh-4, sym-4, gly-9, B0205.9, rpl-8, calf-1, nfi-1, rplp-1, phb-1, rpl-27A, rpl-13, F44E7.4, nop-1, nono-1, rom-4,
Y62F5A.12, abce-1, Y39E4B.10, rps-9, lsm-1, vps-51, lin-35, vha-4, T01H3.5, F09E5.8, jtr-1, Y77E11A.7, spe-45, T05A12.4, T05A12.3, heri-1, hrpa-1, eif-3.C, T04B8.1, ints-5, ndc-80, tent-5, lin-3, F36H1.12, eif-3.B,
vps-24, rnh-1.0, pigb-1, eif-1, zen-4, vha-1, sqv-3, brc-1, wwp-1, lin-36, his-68, his-67, alg-5, lep-2, swsn-3, set-26, mrpl-9, kin-3, tsr-2, nrde-4, zfyv-19, ints-8, rpl-18, rps-13, nfx-1,
rnp-2, T10E9.8, T10E9.2, K08D10.13, hat-1, M03C11.3, rpl-3, oma-1, C09G9.5, rpl-34, ppm-1.H, fkb-6, ash-2, nosr-1, F31D4.2, golg-5, T23G11.7, F26A3.7, mdt-8, Y32G9A.2, tmem-107, rps-26, ubc-7, atp-2, C34E10.12,
C34E10.10, atm-1, F56C11.3, his-66, his-65, his-58, his-57, his-47, cyp-31A2, npp-12, T23H2.3, C09D4.6, cct-3, F54A3.6, vps-60, F41E6.15, trap-3, sec-61.B, ufd-3, C05C10.5, tin-9.2, exos-4.1, dli-1, clec-9, Y48G10A.2,
lmtr-3, atp-5, cdt-1, M01E5.4, gsp-2, rps-11, knl-1, F13H8.2, C02F5.2, C02F5.10, unc-85, W03F9.1, rps-5, ucr-11, skp-1, hrpf-2, bli-6, epc-1, Y111B2A.12, par-3, tcer-1, ZK1127.5, tbb-1, rib-2, rab-19,
Y62E10A.23, Y62E10A.20, F31E3.6, xbx-4, C23H5.8, set-25, rsp-2, rsp-1, lin-7, Y54G11A.9, Y54G11A.17, elof-1, cct-6, alh-9, csb-1, F53H4.4, cap-1, D2024.5, D2024.4, act-2, act-1, zhp-3, ugt-12, T19H12.2, zfr-1,
F13A7.14, ehs-1, cash-1, ucr-1, ddx-15, ccdc-12, Y69A2AR.18, tmem-208, ran-4, pacl-1, zhp-2, lotr-1, D1081.6, wve-1, R06C1.4, egg-1, xnd-1, madf-11, wdr-37, T21E3.2, ucr-2.1, nmat-1, emb-5, acy-1, sqd-1,
cyn-4, copz-1, mcm-7, hpo-18, figl-1, eef-2, clsp-1, copb-2, ave-1, Y82E9BR.19, M01G5.1, skpo-1, pak-2, F19B2.5, F14E5.2, C45B11.9, C45B11.8, attf-2, F09G2.2, rpl-29, B0513.4, vha-18, pos-1, bre-4, Y73E7A.1,
rsp-7, snu-13, vps-33.1, sdz-1, Y57G11C.8, nola-3, hrpr-1, ubql-1, pdi-3, imp-1, gskl-2, wrt-5, pcn-1, eef-1G, ctf-4, strt-7, exo-1, oef-1, cdd-2, srh-104, Y39G8B.2, rpl-7, rab-11.1, mrpl-36, pygl-1,
pir-2, F44E2.9, F44E2.8, coh-3, bmk-1, glel-1, pifk-1A, chmp-7, atx-2, ecps-1, rack-1, snt-2, rps-29, W09G10.9, rpt-1, F26F2.7, rpl-37.1, lact-3, rsy-1, Y53H1A.2, pqn-21, cye-1, W04C9.4, pph-4.2, zip-4,
nol-58, C45G9.2, C45G9.11, plk-1, vbh-1, mrpl-17, par-5, M117.3, smc-6, pcs-1, asb-2, T21B10.3, clu-1, prp-40, T26G10.1, sur-2, hinf-1, ned-8, hpo-35, egrh-2, snfc-5, rnp-4, R07E5.17, Y32B12B.2, Y32B12B.1,
ttc-7, ddp-1, ssup-72, Y65A5A.2, smgl-2, Y37E11AM.2, pole-4, nsun-5, metl-2, ppfr-2, D2092.10, F32D8.5, F32D8.4, F32D8.14, rsp-5, snr-2, W08E3.4, vig-1, mtrr-1, rpl-26, cpf-1, sld-2, larp-5, nhr-47, dnj-19,
clec-104, ciao-1, cav-2, micu-3, eef-1B.1, aco-2, zipt-9, pod-2, W09B6.4, srp-7, ntl-4, npp-27, C49H3.4, T24D8.6, prcc-1, C39E9.12, rpb-6, dohh-1, prp-18, mccc-1, sgo-1, psf-1, hel-1, dtmk-1, R53.4,
C26D10.4, cdc-73, snr-4, syp-5, phip-1, cids-2, daf-41, npp-9, golg-4, F59A2.5, hsp-6, F22D6.8, C37H5.5, mtm-3, jun-1, Y54E10A.6, rab-1, fkb-2, C39F7.5, snr-3, hpo-29, R03D7.2, rab-5, nmat-2, M02B1.3,
skpt-1, F48E8.8, toc-1, ndab-2, gsox-1, egg-3, taf-12, C47G2.4, mrps-21, jmjd-1.2, F29B9.11, imb-3, rpl-35A, farl-11, mex-3, cyb-2.2, syp-2, cox-16, C24G6.8, puf-12, prmt-9, pas-7, hda-11, xpo-7, dcs-1,
xrn-2, zipt-11, rpa-4, eif-3.J, W04C9.6, W04C9.2, Y4C6A.3, rif-1.1, F11E6.10, C05C10.2, Y62H9A.7, F22D6.9, ubl-5, cox-5A, coa-5, car-1, znf-598, mog-3, lig-1, hcp-4, C55A6.10, C55A6.1, C29A12.1, ttr-20, phf-14,
csn-1, ama-1, F53H1.3, knl-2, T09F3.4, F07E5.5, ncap-1, gmps-1, cap-2, Y110A2AR.1, pcbd-1, hrde-4, pash-1, T07F10.3, rps-2, C49H3.12, sly-1, sip-1, lin-9, lact-9, iscu-1, ddx-17, aip-1, npp-18, B0205.1,
eef-1A.2, crh-1, tag-342, smc-3, rnr-1, cbp-1, slrp-1, rpl-32, perm-1, vps-15, hmg-12, dhhc-4, ZK757.1, sop-3, cwc-15, micu-1, skih-2, F01G4.4, evl-14, dcn-1, C08H9.16, pig-1, Y41E3.1, spd-1, csr-1,
Y34D9A.3, nsf-1, adr-1, rga-3, K09H11.9, usp-4, spd-5, npp-6, kbp-3, Y48C3A.20, set-2, inf-1, flap-1, sec-12, K02B12.2, C13B4.1, F56C9.10, rbg-2, Y56A3A.33, T22C1.12, snpc-3.4, cyn-10, Y53G8AR.8, Y53G8AR.6, thum-1,
npl-4.2, npl-4.1, eif-3.L, hcp-3, cox-4, C15C6.3, ben-1, oga-1, his-48, cyn-7, bath-36, idpc-1, plg-1, C49A9.10, col-106, F56G4.6, ani-1, trap-1, egl-45, kcmf-1, lbp-9, rrp-1, mam-2, tba-1, cox-5B
